microRNA set: BCAT2
Species: Homo sapiens
Database: miEAA, miRTarBase mature

microRNAs (5):
hsa-miR-32-5p, hsa-miR-484, hsa-miR-615-3p, hsa-miR-92a-3p, hsa-miR-92b-3p
